Organism: Homo sapiens
Source: ChEA3 tissue library, colon
Content: genes co-expressed with the factor in samples of this tissue

Co-expressed genes (300):
ACTR3C, DHRSX, NXPE2, CRBN, TMEM238L, TEFM, PLA2G10, RNASEL, OCEL1, TLDC2, ARV1, TMPRSS4, LEMD3, METTL25, PRIMPOL, WDR20, RWDD3, SSBP2, RP11-599B13.6, SDHAP1, R3HCC1L, BLNK, MAIP1, PRRT3, GFOD1,
VRK3, FRMD1, COX6B2, ACOX3, WDR48, SMPDL3A, XYLB, ZFP3, RAB19, SPDEF, PMS2P7, TPM3P1, LRIG3, RELCH, SPSB1, ATG5, FAM120AOS, CHMP2B, HEATR3, ZXDA, NOXO1, TIMM10B, DHRS7B, PRMT7, BOLA2B,
RP11-1021N1.1, NDRG2, CLYBL, CTB-134H23.3, DEGS2, PMS2P4, SIK3, FAAH, SENP8, IKBKB, PRR34, PNPLA7, MGST2, ABI3, CNGA1, ZDHHC13, RBM45, FOXD2, GAPDHP2, XXBAC-BPG181M17.5, GGT6, SMIM22, SPIN2B, DTX2P1, WDFY1,
FBXL17, CLVS1, CIDECP1, MPC1, LNX1, KRT84, FDX1, ACBD3, ZSWIM4, TUBAL3, KRTCAP2, ABCC6P1, SPTSSA, CARMIL1, MFSD6L, AGK, SLC25A38, CLEC16A, CASP9, EFNA4, ING2, C11orf52, ATP5PO, SUMF1, GAPDHP40,
DPP3, SMUG1, HSD17B1, COX7B, NPAT, PTGER2, AP5M1, RP5-862P8.3, KRT8P43, SLC26A6, ZNF836, MED31, NOG, IL32, SHPK, KRT18P31, TMEM11, RABL3, HIC1, ELMO3, RMDN2, KIAA0513, CD58, C9orf85, CREB3L4,
CCL8, PDCL, HGH1, DIP2C-AS1, CYP39A1, LRTOMT, GDAP2, CTD-2006C1.13, GAPDHP63, CSTF1, SCFD1, RP11-80H18.3, NDUFB2, RABAC1, ZNF771, PPWD1, MAP2K6, NMNAT1, ERICH1, NUDT8, SAMD13, BCL2L10, COMMD3-BMI1, KLHL32, POLE4,
NCBP2AS2, MED30, SGK3, ZNF43, ACAA2, SLC44A1, RNF181, DECR2, MYO5C, C15orf61, MRPS6, TSLIG2, NTNG1, TYROBP, CRACR2A, LXN, DHRS7, CIBAR1P2, IGKV1-12, RBKS, UQCR10, KLHL27, SIGIRR, ELF2, LTC4S,
RAB40B, SLC35E4, GOSR1, RP11-25H11.1, AP1M2, NDUFB4P1, GOLGA2P10, TSPAN7, TMEM126A, DPH6, IGKV1-33, WASL, MTRES1, C16orf89, ALKBH3, PDSS2, GLYCTK, POLD4, CCL7, CDKL1, DAPL1, LRRC37A5P, TNFSF10, ABHD14A-ACY1, HCG4P7,
IMP3, ETFDH, PLSCR1, THAP7, ATP6V1G1, HMGN5, GDPD2, LGMN, ANXA2P2, ZDHHC4, GANC, BOLA2, KRT8P34, LMBRD1, USP53, MARK2, PPIC, PTGES3L, MAP10, LHPP, PCDH20, TANGO2, NCK1, LPAR5, HINT2,
SLC25A20, SLC52A3, OCIAD2, MRPL48, BCKDHA, AC096664.1, TRBV9, EIF1, PLA2G12A, SUGT1, FBXO21, CCL28, RNLS, HSD17B10, CARF, NDUFC1, P2RY6, TMA16, TCP11L1, DYNLT2B, CIAPIN1, EYA3, PIP4P2, NAAA, TMEM171,
NALF1, LRPAP1, PBLD, KRT18P34, ANXA2P1, SMIM12, SWSAP1, RP11-567M21.3, SOX30, CTDSPL2, RP11-347C12.1, CRACDL, C1QTNF12, ZNF273, TMEM53, RP11-220D10.1, BCL2L2-PABPN1, EPDR1, ZNF254, DEDD, SUSD1, IL31RA, TZMP1, CIB1, VPS37B,
FKBP1C, TM9SF1, ARMCX4, EIF1AY, MED29, MTCO1P15, SPRYD7, RIOK3, C8orf88, TMX2-CTNND1, PIGBOS1, SENP5, FAM177A1, COX16, NUDT12, RPL36AL, C19orf25, RP5-878I13.1, SNAP23P1, SLC66A3, SUCLA2, SNAPC5, MRPL32, TMEM234, TFF3

Transcription factor: ZNF69 (zinc finger protein 69)
